Gene set: RT-112
Species: Homo sapiens
Database: Harmonizome dataset COSMIC Cell Line Gene CNV Profiles
Description: Human urinary bladder transitional cell carcinoma established from the transitional cell carcinoma histological grade G2 excised from a female patient with untreated primary urinary bladder carcinoma in 1973. (BRENDA Tissue and Enzyme Source Ontology, BTO_0003724)
Set type: cell line
Association: gene-cell line associations by copy number variation of gene across cell lines
Measurement: copy number variation by microarray

High copy number (18):
- PARVA (parvin alpha)
- MICAL2 (microtubule associated monooxygenase, calponin and LIM domain containing 2)
- CDRT7 (CMT1A duplicated region transcript 7)
- MIR4731 (microRNA 4731)
- CDRT4 (CMT1A duplicated region transcript 4)
- TVP23C (trans-golgi network vesicle protein 23 homolog C)
- TVP23C-CDRT4 (TVP23C-CDRT4 readthrough)
- TEKT3 (tektin 3)
- PMP22 (peripheral myelin protein 22)
- EPN2 (epsin 2)
- MAPK7 (mitogen-activated protein kinase 7)
- MFAP4 (microfibril associated protein 4)
- MIR1180 (microRNA 1180)
- RNF112 (ring finger protein 112)
- B9D1 (B9 domain containing 1)
- SLC47A1 (solute carrier family 47 member 1)
- SNORA59A (small nucleolar RNA, H/ACA box 59A)
- ALDH3A2 (aldehyde dehydrogenase 3 family member A2)

Low copy number (7):
- PSIP1 (PC4 and SRSF1 interacting protein 1)
- CCDC171 (coiled-coil domain containing 171)
- FAM86DP (family with sequence similarity 86 member D, pseudogene)
- SPATA31A6 (SPATA31 subfamily A member 6)
- CNTNAP3B (contactin associated protein family member 3B)
- IFNA1 (interferon alpha 1)
- IFNE (interferon epsilon)
